# DMTF1 (cyclin D binding myb like transcription factor 1)

Organism: Homo sapiens
Source: ChEA3, ARCHS4 co-expression library
Content: the 300 genes whose expression follows the factor's most closely across public RNA-seq samples

Co-expressed genes (300):
ELAPOR2, TMEM243, ABCB1, SMG1, TIGD1, NKTR, DBF4, RPAP2, CCDC14, KMT2C, BRWD1, ZBTB37, POGZ, N4BP2L2, MACF1, AP2S1, INTU, SHPRH, SMG1P1, MDM4, DDX17, ARID1B, VPS13C, BLTP1, PHIP,
MIPOL1, GPATCH2L, SRSF11, SMG1P3, OGT, PAXBP1, DDX5, FRYL, VPS13B, ZNF207, NR2C2, USP34, RAB1B, PRELID1, TIA1, BPTF, BIRC6, FRK, BCLAF1, ATM, SF3B1, REV3L, AURKAIP1, MMS22L, CFL1,
SYNE2, TCERG1, RBM5, CEP95, MGA, ANKRD36, KANSL1, SRSF10, DDHD1, TMED9, SERF2, OAZ1, POLR2L, ZNF37BP, DPYSL2, MYSM1, ADRM1, NME2, KMT2A, PPP1R14B, ZNF451, EDF1, COX8A, LMAN2, SMAD2,
PPIP5K2, GIPC1, PCM1, CHCHD2, FSIP2, GPX4, TP53BP1, GADD45GIP1, RHOC, CYC1, HNRNPH1, RBM26, ATP9B, AKAP9, ZNF621, TUT4, MYEF2, UBN2, TCF4, MBD5, P4HB, SFT2D2, OGA, KIAA1328, SDF4,
MRPL12, FUBP1, BTAF1, RAB5C, ARGLU1, ASTN2, CHD9, BAZ2B, CLTA, TNRC6B, POLR2E, CBX5, ANKRD10, EIF5A, SRSF6, ZNF326, B4GALNT2, RIF1, ZNF518A, EPM2AIP1, ODF2L, BLOC1S6, UBE2M, HERC1, CD151,
TBL1XR1, ZNF292, RBM39, PDE7A, JMJD1C, SRSF5, CNTRL, MRPL41, RPS15, CAPN1, ATP6V0C, ZNF37A, DNAJC10, UHRF2, RBM33, CENPB, CCNT2, ZNF280D, ZSCAN30, ZNF519, PPP4C, RBM42, KANSL1L, PUS7L, CORO1B,
PFN1, PTAR1, MARCHF6, STUB1, CAPNS1, ARID2, MYDGF, TPR, RPL8, ZNF117, ZNF532, ZNF562, TAX1BP3, SREK1, CLTB, MLLT10, PSMD8, ZC3H11A, AHSA2P, MAP2K2, COX5A, MRPS34, RAC1, FAU, FCRL5,
ZNF736, UBR5, SETD2, RBM6, SFPQ, UBA52, NHLRC2, COX6B1, MED13L, PDS5B, EPC1, GNB2, TRA2B, COPE, SNRPB, S100A11, ZNF286A, ASB3, PTPA, SZRD1, DDT, HERC2P9, ALMS1, CHD1, RNPC3,
MON2, MPHOSPH9, SURF4, DICER1, HELZ, PPDPF, CCDC144A, COX4I1, PSMA7, CFAP69, AASS, ATRX, ZNF814, BCAP31, UQCRQ, JTB, MGAT4B, GOLGA8A, SCAF11, GPBP1, CHD2, MYCBP2, ADAM32, ADNP, WSB1,
DCLRE1C, LRRC37A4P, AP1S1, APC, CREB1, SLC25A36, HELLS, ALG10B, PHB1, NUCB1, ZDHHC21, SLC25A10, MORF4L1, AGO3, LCOR, DCAF16, ZNF587, TNFRSF12A, SH3GL1, ETNK1, SPR, LSM4, DAP, N4BP2, SRM,
TEX9, AKT1S1, SPG11, RPL18, ISOC2, THOC1, ABI2, TRAF7, RGPD6, NIBAN2, SZT2, NXNL2, ANKRD36BP2, RPL36, TTC14, PAN3, GOLGA2P5, SLC39A1, UBA6, PHC3, SETD5, ZDHHC17, ELOB, CREBZF, GSTO1,
C1QBP, CASP2, BSG, SEPTIN7, ESRRA, TUFM, ZNF594, KLF12, COX5B, NELFB, FAM228B, LRRC59, ARL6IP4, MKLN1, USP33, YKT6, PTBP2, HELB, BMS1P1, NFIA, PUM2, HP1BP3, UTRN, ZNF787, NDUFB11
